Organism: Macaca mulatta
Source: Gene Ontology annotations
Aspect: biological process
Evidence codes: IEA electronic annotation

Genes annotated directly: involved in, IEA (6):
- CTNNA3 (catenin alpha 3)
- DSC2 (desmocollin 2)
- DSG2 (desmoglein 2)
- DSP (desmoplakin)
- JUP (junction plakoglobin)
- PKP2 (plakophilin 2)

GO term: bundle of His cell-Purkinje myocyte adhesion involved in cell communication
The attachment of a bundle of His cell to a Purkinje myocyte via adhesion molecules that results in the cells being juxtaposed so that they can communicate.
Identifier: GO:0086073
Parent terms: is a heterotypic cell-cell adhesion; is a cardiac muscle cell-cardiac muscle cell adhesion; part of bundle of His cell to Purkinje myocyte communication
